ARHGAP35 (Rho GTPase activating protein 35)
Homo sapiens, ChEA3, GTEx co-expression library

Content: the 300 genes whose expression follows the factor's most closely across GTEx samples

Co-expressed genes (300):
KLHDC3, DDX25, SRSF12, PDXK, NME5, KLHDC9, RFX4, COPRS, SSX2IP, SRPK2, DNAJC18, BAP1, LRRC73, IFT22, CCNY, TSPYL5, ZFHX2, AMZ2, KHDRBS3, IQCE, FAM181A, MFF, GIT1, MORN2, GPR137,
FAM229B, DPCD, LRTOMT, ANKRD19P, LRRC27, CCDC91, EIF4G3, ZNF571-AS1, STPG1, EVI5L, OSCP1, ANKRD45, GRIK5, HIPK4, ANKRD30BL, GRK4, CFAP36, LIN28B, CCDC136, SENP2, GLIPR1L2, MEA1, LIAT1, LINC01664, SPMIP6,
DCC, UBE2N, ABCA17P, RAB11FIP5, CRACD, PLCH1, BSN-DT, CCDC181, TSNAXIP1, TRIM36, MORF4L1, SPA17, PRR19, SPACA9, GUCA1A, PCYT2, TPGS2, AZIN2, CIBAR1, PIERCE1, FBXO15, PPP1R7, STKLD1, TBC1D26, MARCHF11,
ANKRD42, SYCE1, CCDC34, NEK4, CDKL3, ILDR2, TBPL1, ERICH3, ZMYND12, PRRC2A, GALNTL5, TEX26, LRRC37A6P, DNAJC5G, SPATA33, GAS2L1P2, CENPS, MEIG1, NRAV, GARIN5A, SMKR1, ODAD4, LNP1, CCDC87, KIF17,
HSF2BP, DNAL4, CFAP184, TMEM232, CHCHD6, DRC5, DRC10, SAMD15, DBIL5P, CCDC157, MEIOC, PPIL6, ATMIN, SYT16, SPATA7, EFCAB6, KIF9, PACRGL, MLF1, RETREG2, ELP5, HSPA4L, DZIP1, TEX29, TUBB4B,
CCDC158, EPHA6, DRC2, KLHL10, CABYR, DYNLRB2, PHF7, DDI1, ABHD1, CFAP221, NKAPL, SPATA17, GSTM3, TTLL13, MAEL, C16orf96, MROH8, KDM4D, MROH2B, ADAM29, MARCHF10, PPM1E, C1orf94, TMEM191C, CCDC89,
TLCD3B, TCP11, GAPDHS, ODF2, TULP2, EFCAB11, PCSK4, DAW1, CATSPERT, EFCAB5, BOD1L2, CETN3, AGBL5, F11-AS1, C16orf82, CFAP206, ABCC12, PAPOLB, ACRV1, ACSBG2, FAM216A, AKAP3, YPEL1, TCFL5, SOHLH2,
ZC2HC1C, SOX30, SPATA31G1, YBX2, ODF1, MCMDC2, GSG1, PRSS54, PTDSS2, FAM186B, UBQLN3, KIF2B, KRT18P55, ERICH2, NT5C1B, VWA3B, PROCA1, CLPB, FSCN3, TPD52L3, HDGFL1, RGS22, ADAM30, OAZ3, TSGA10,
TTBK2, CCDC121, ZC3H11D, BPIFA3, ADAM32, WDR87, SPATA31F1, TTC29, PNMA1, PGK2, CCDC185, SMCP, DEUP1, PIH1D2, UBL4B, CCER1, CFAP53, FSCB, ADAM21, CFAP90, RUVBL2, DNAAF8, SEPTIN12, TMEM239, SPATA3,
CFAP97D1, FAM225A, CRISP2, ROPN1, PDZD9, SPACA1, FBXO24, C9orf43, FAM217A, IQUB, ACTRT3, LINC02901, SPATA4, CALR3, RBMXL2, TBC1D21, GPR135, ACTL7A, NDUFAF3, LKAAEAR1, TTC23L, GGN, ADAD1, HSF5, PDHA2,
TEX38, CHCT1, CCIN, PABPC3, RPL10L, LINC00606, CCDC196, CCDC169, FAM228A, LYZL4, TSBP1, PFN4, GARIN1B, ERICH6, WASHC3, LINC01304, FAM221B, CSMD2-AS1, GKAP1, SPMAP2, SPATA16, TBATA, GPX4, TEX55, FNDC8,
IZUMO4, BTG4, PACRG, C20orf141, ROPN1B, PRKACG, GK2, TCP10L, NUP210L, RND2, C10orf62, TEX35, MIR3976HG, TPPP2, SAXO1, TEKT3, GPR156, SYCE3, LRRC9, TSACC, REC114, TTLL5, CCDC83, CDIPTOSP, BRWD1-AS2
